Coke
Homo sapiens, DSigDB

Evidence: text mining of abstracts

Genes named with it (189):
- AATF: PMID 22300095, 22300096, 24312228, 20972552, 22229308, 21902185
- ABCA1: PMID 23232446, 20927110, 21498515, 23927882, 23524338, 23111983
- ACACA: PMID 21885214, 21261758, 22591950, 24200210, 22612385, 20384920
- ACE (angiotensin I converting enzyme): PMID 22056483, 24886026, 19720467, 25052718, 24247275
- ACHE: PMID 22561539, 21341919, 24643289, 19951274, 19836169, 22700603
- ACIN1: PMID 21228769, 19878670, 24076136, 20440201, 21886556, 22492053
- ACKR5: PMID 21885511, 24191276, 20354174, 21424761, 21601240, 21626125
- ACOX2: PMID 23449472, 20392741, 22841644, 24062578, 21258369
- ADCY8: PMID 23766142, 24018640, 22960444, 21289600, 20613834, 20956312
- ADRA1A: PMID 24561093, 20543951, 23849431, 20514567, 22765297
- AGRP: PMID 23620241, 20144693, 22871635, 22729177, 22948210, 21148776
- AGT: PMID 22056483, 22300787, 21968136, 20927110, 20431808, 20431808
- AHI1: PMID 21576719, 21983918, 23061946, 22964619, 23728794, 23190937
- AHR: PMID 20303221, 20657732, 21664770, 23439269, 24613084
- ALB: PMID 24681017, 20637009, 24759013, 23090948, 21843039, 20060817
- ALDH1B1: PMID 24603339, 21254127, 23963803, 23891816, 23891816, 20736996
- APP: PMID 23578639, 23578639, 21213151, 21195770, 21626125
- ARC: PMID 21590283, 24184686, 20842078, 23219985, 21976515, 21050175
- ARSD: PMID 23423608, 22295809, 23304848, 21800602, 22788258, 21349688
- ARTN: PMID 23736082, 22832183, 24331739, 24331739, 24331739
- ASRGL1: PMID 21779344, 19967432, 22204778, 21520068, 21976498, 23190937
- ATP1B1: PMID 20653129, 20228156, 19895861, 24312643, 22590684
- ATP8A2: PMID 23281194, 20490734, 21291178, 22686244, 24250276, 21565698
- AURKB: PMID 20181128, 22303000, 23266327, 23675883, 24508169, 24349032
- AZIN1 (antizyme inhibitor 1): PMID 22372408, 22513809, 23853229, 22311164, 25073247
- BBS9: PMID 23112797, 21771078, 21839693, 22083129, 24788889, 23724638
- BCL2: PMID 24759013, 19879923, 21424555, 20174860, 20507639
- BDNF-AS: PMID 24067327, 21741029, 23359110, 25072653, 21640333, 20947769
- BORA: PMID 23370934, 21821912, 21306594, 24104191, 20712820, 21995515
- CA3: PMID 20654701, 22572572, 22860061, 24194702, 21525301
- CAD: PMID 24481724, 22143480, 22097264, 22517008, 24685179, 21725148
- CARTPT: PMID 19818812, 22975438, 21886553, 20171207, 24630272, 23819981
- CASP3: PMID 22642293, 22275241, 22523227, 22554851, 20623007, 20562525
- CCK: PMID 23894151, 22989522, 22565667, 21277881, 21148776, 20558867
- CD4: PMID 23263176, 22214200, 24244647, 21142650, 21324133, 22874520
- CD52: PMID 20456287, 23201361, 22011435, 23415734, 23665489
- CD8A: PMID 24244647, 20963411, 22930295, 20637837, 22130158, 21626125
- CDC42: PMID 23250210, 21750259, 20493700, 22250289, 20453885, 19446865
- CDH2: PMID 23751496, 23895702, 21108050, 21747168, 23094851, 24583474
- CDK5: PMID 20685978, 20685978, 22243750, 24939858, 24939858, 20832057
- CDT1: PMID 20201854, 22617389, 24892317, 19887017, 19887017
- CFB (complement factor B): PMID 24642484, 23807558, 23451047, 21210659, 24678064, 24601952
- CFD: PMID 23997677, 22776832, 22750570, 22020960, 21963084, 22098260
- CHRNA3 (cholinergic receptor nicotinic alpha 3 subunit): PMID 23308091, 20485328, 20485328, 20725741, 20725741, 24057674
- CLLS2: PMID 22237610, 20201810, 22137215, 22906516, 20801583
- CNR1: PMID 21871539, 23680694, 22425184, 23012412, 23012412, 24445195
- CNR2: PMID 23652588, 24409127, 23829366, 22325096, 22325096, 23727505
- CPP: PMID 22507913, 23104263, 23153931, 22752351, 19857583, 23458503
- CROT: PMID 21288943, 22311164, 22185825, 21540357, 19920055
- CSF2: PMID 21723879, 21044858, 19408984, 21357830, 23850336, 21626125
- CSN2: PMID 21595226, 20090326, 24124299, 23270284, 24346043, 21783151
- CXCR1: PMID 21487658, 22506979, 22753307, 24520696, 24933477, 24812398
- CYCS: PMID 22804745, 20600547, 21424555, 21925237, 24792648, 21454572
- CYGB: PMID 21168546, 23597999, 22856659, 21515002, 21705300, 21766908
- CYLD: PMID 20455583, 21133140, 22400273, 22944490, 24792448, 20648314
- CYP2C8: PMID 21382071, 23416002, 25075865, 21766908, 21766908, 21766908
- CYREN: PMID 21691942, 23262077, 21193273, 22693040, 24692370, 22334505
- DAND5: PMID 23159431, 22141891, 23894168, 21050746, 20008399
- DDR2: PMID 21090836, 23761390, 22495185, 24928479, 22819969, 19931852
- DLD: PMID 22208877, 21533773, 24452696, 24287786, 22423137, 22455414
- DNASE1L3: PMID 22111404, 22993112, 21152830, 20331880, 20863629, 22520690
- DNMT1: PMID 23688924, 22572572, 22438930, 20720536, 22382075, 22382075
- DRD1: PMID 24966820, 24078558, 23864683, 24583058, 24583058, 23285158
- DRD3: PMID 24717909, 24176392, 20228156, 24018640, 23690833, 24478696
- DSC2: PMID 21422615, 23841536, 23618289, 20374801, 20358894
- EGF: PMID 22316364, 20927110, 24796186, 23669645, 22796422, 23059376
- EGFR: PMID 22001874, 23749785, 23236539, 22498112, 21782507, 24662454
- ELK3: PMID 22884930, 22682006, 24104954, 22098260, 24918068
- ENO1: PMID 20093972, 20461852, 24486347, 24527540, 20869341, 23827079
- EP300: PMID 22841343, 22682006, 24104954, 21783259, 22098260, 24918068
- EPHB2: PMID 23371554, 23665060, 25100957, 21172385, 24712995, 23524338
- ESR1: PMID 20398678, 24287619, 24240566, 20619167, 21976498, 21782919
- F9: PMID 22424113, 23598133, 22686244, 23979154, 20095580, 20951808
- FAAH (fatty acid amide hydrolase): PMID 22647577, 20179908, 20477753, 21937688, 23954677, 22313584
- FEZF1: PMID 22980317, 20507259, 22991338, 20061098, 20471020, 23124661
- FLT3LG: PMID 23269522, 20173648, 24600062, 22952373, 20714927, 24634900
- GCG (glucagon): PMID 21728772, 22252107, 20558867, 24133407, 24133407, 24795698
- GCH1: PMID 20067831, 22454845, 23564231, 21185915, 22910534, 21820452
- GCK: PMID 20064697, 23332758, 20224411, 23972460, 23398928, 22484564
- GFAP: PMID 20637009, 24409127, 22496515, 20096673, 20096673, 18504425
- GGH: PMID 20963437, 22269954, 22198857, 23841931, 24030866, 18504425
- GHSR (growth hormone secretagogue receptor): PMID 23578756, 20559820, 20559820, 21903141, 21054685, 21054685
- GLUD1: PMID 21856827, 23737304, 21050746, 24682480, 24096156
- GNE: PMID 21918504, 22229312, 23927436, 23627877, 23660705, 23140508
- GPX1: PMID 20202857, 20477932, 24215266, 23768017, 23266551, 21722413
- GRIA1: PMID 24079996, 20600170, 21216391, 20942997, 22197517, 23085477
- GRIN2B: PMID 23894151, 21632938, 24183704, 22715323, 21055728, 24832868
- GRM1: PMID 23303930, 19847405, 24735492, 24270186, 21980514, 19936864
- GRM2: PMID 21155570, 20942997, 22197517, 20631691, 24735492, 22721675
- GRM3: PMID 21216391, 24735492, 23624743, 21692887, 20868701, 21887497
- GRM5: PMID 21319882, 19545477, 23628984, 23628984, 24795154, 23710649
- HBB (hemoglobin subunit beta): PMID 23089707, 21794097, 21801749, 22515960, 23792069, 24815907
- HCRTR1: PMID 22971541, 21285875, 22186370, 22186370, 22411428, 24592206
- HDAC2 (histone deacetylase 2): PMID 24223783, 23575859, 19939859, 23170236, 23170236, 23375146
- HDAC5: PMID 22243740, 21954104, 22243750, 23575859, 19939859
- HESX1: PMID 24324452, 22366218, 21951601, 22752351, 19782745, 21256854
- HOMER1: PMID 20534846, 20534846, 23658151, 23658151, 20649838, 22749946
- HPD: PMID 21441197, 24466078, 23023294, 20643829, 20643829, 22240322
- HTR4: PMID 20426879, 20426879, 22763621, 24369697, 23748692, 23946394
- HTT: PMID 21835346, 21438260, 24120036, 21790908, 21521647, 23600464
- ICAM1: PMID 20926250, 20042706, 23392134, 23392134, 23392134, 21809139
- IDE: PMID 21592120, 21592120, 23439225, 24820626, 21130813, 21130813
- IGKV2D-29: PMID 22579716, 23469532, 21816123, 22500978, 24562064
- IGLL1: PMID 22566548, 24520923, 22776038, 23485570, 20060245, 24346043
- IL10: PMID 22394642, 22389080, 22389080, 23597759, 23357227, 21126960
- IL13: PMID 24589166, 24601903, 21747872, 22858283, 24472564
- IL4: PMID 22394642, 22858283, 21126960, 21809139, 20383346
- IL6: PMID 24090796, 21477300, 21277908, 21277908, 22394642, 24582717
- INS: PMID 20470973, 21896398, 24378668, 21641553, 23340894, 21741799
- IRF6: PMID 19106030, 20488142, 22020960, 23357024, 20407753, 21993150
- ISYNA1: PMID 22856680, 22800701, 24088836, 23037847, 21908034, 23135191
- KCNJ3: PMID 20557431, 21809009, 21809009, 21809009, 21300247, 22780223
- KRIT1: PMID 21861587, 22575729, 22517008, 24685179, 23337286, 21975307
- KRT6B: PMID 23795874, 24119312, 22578847, 22849085, 20965523, 20933596
- LDHA: PMID 20184962, 22433401, 22523227, 20653129, 22214164, 21431813
- LEP: PMID 23706264, 23896356, 23920064, 23585179, 24048859, 20814988
- MAOB: PMID 23719903, 21383264, 24837582, 23076833, 23076833, 20729865
- MAPK3: PMID 24057665, 23266327, 24863759, 21542053, 21542053, 21628570
- MC4R: PMID 23872279, 21643748, 21643748, 22995978, 23786641, 23786641
- MIR212: PMID 24338410, 20711185, 22974136, 20613834, 23717324, 21205279
- MPO: PMID 22100766, 23598133, 22715870, 23313702, 20652180, 23872475
- MSN: PMID 21510962, 20655604, 22828798, 23319622, 21377654, 23546386
- MTG1: PMID 24652487, 21671905, 23438330, 22453136, 22500978, 24080315
- MTOR: PMID 20977929, 21392180, 24595501, 20861369, 23348064
- MTR: PMID 20628583, 23131373, 23031254, 22226104, 20397440, 22056124
- MUC7: PMID 23789572, 19105037, 24720196, 21717733, 23379156, 20237840
- NACC1: PMID 19786102, 22940554, 23340459, 20407577, 22127712, 23494229
- NBEAL2: PMID 20033703, 20538405, 23667663, 24367549, 21774967, 24332365
- NDOR1: PMID 20600170, 22076064, 20927585, 22349092, 23624776, 21855055
- NLK: PMID 20076971, 20440626, 22768211, 23196275, 21747168
- NONO: PMID 22837742, 22971541, 22971541, 22993446, 22133306, 22640614
- NPHS1: PMID 22984869, 20593712, 21796101, 23357904, 22244740, 21173236
- NPS: PMID 24331163, 20888368, 20974945, 23149909, 22982682
- NPY: PMID 23454535, 22544368, 23684922, 22005173, 20811389, 22369786
- NR3C1: PMID 21872848, 21820452, 20554270, 24574986, 19799583, 24583058
- NR4A2: PMID 23727697, 24961434, 24456912, 24456913, 23575859, 23219907
- OPRD1: PMID 23965295, 22795689, 23528978, 19965959, 23624231, 24035914
- OPRK1: PMID 20372878, 23995774, 23446450, 23438330, 20352414, 22526543
- OPRM1: PMID 20026119, 21227484, 23965295, 20201856, 23438330, 23287406
- OPTN: PMID 21312034, 24312643, 24639635, 20049590, 23270965, 23688964
- PAH: PMID 20099801, 22575096, 23043336, 21497969, 22435795, 24852613
- PARD3: PMID 20152826, 21937725, 21524279, 23318638, 21253601, 24466078
- PDXP: PMID 20686958, 24371552, 22484606, 22484606, 23891929, 23076919
- PDYN: PMID 20401606, 23164614, 24966820, 20201854, 24816773, 22709632
- PHETA1: PMID 22300096, 19857534, 21373712, 24984194, 20649590, 21990608
- PITX2: PMID 23688924, 23382145, 24358339, 22395464, 22207122, 23239946
- PLAU: PMID 23951085, 21182575, 25057203, 24331739, 23644055
- PLXNA3: PMID 21562173, 21491325, 22885407, 22772014, 20490908, 21290108
- POLD4: PMID 20456009, 21168475, 21498515, 20976166, 23524338
- POMC: PMID 22296931, 22489809, 23069669, 23069669, 21833501, 21306838
- POTEF: PMID 19685238, 20401643, 21571220, 23409159, 24619024, 22882295
- PPP1R1B: PMID 21925237, 20519061, 22419037, 23499958, 19759531, 22820052
- PPT1 (palmitoyl-protein thioesterase 1): PMID 23538950, 23278132, 21930135, 19959654, 21801099, 23608737
- PR@: PMID 21376275, 22030581, 20941685, 21702670, 23267100, 20838366
- PRCP: PMID 24753017, 24638334, 20874861, 23044889, 22370765, 25052787
- PRDX2 (peroxiredoxin 2): PMID 20572941, 24472317, 21976045, 23986250, 20969853, 24227722
- PVALB: PMID 23558299, 20080176, 23727696, 24194702, 21380787
- RAC1: PMID 22522400, 23825406, 23628212, 22250289, 21816966, 23090948
- REG3A: PMID 21805178, 21720755, 21720755, 21323925, 23864683, 24331739
- RHO: PMID 23349728, 22201054, 20207975, 21253601, 21584655, 20338219
- RNASEH2A (ribonuclease H2 subunit A): PMID 21477638, 24055298, 23603298, 23079001, 20976166, 21229349
- ROCK1: PMID 22493320, 22629443, 20563840, 22841644, 23895702, 22031541
- ROS1: PMID 21396693, 20566328, 22484606, 22455351, 23029073
- RPL22: PMID 23163449, 23398738, 21766982, 23915368, 23276315, 23647157
- RPS19: PMID 21806802, 20662938, 21843010, 23544599, 23831243, 19937000
- SGCD: PMID 24638334, 24638723, 24638740, 24638636, 24638789, 24638800
- SHBG: PMID 21863236, 22922558, 22518023, 20302913, 23973314, 23850581
- SLC18A1: PMID 24403872, 22193525, 23530208, 23978383, 20827272, 19815045
- SLC18A2: PMID 21938414, 21272013, 22193525, 23530208, 23978383, 23933243
- SLC25A20: PMID 21480383, 22452188, 24371520, 21371564, 24453304, 20553818
- SLC4A1: PMID 20517490, 22083169, 23092979, 24557089, 23856156, 23325250
- SLC52A2: PMID 22950926, 21713469, 20430751, 20392741, 21937725, 21750259
- SLC6A3: PMID 23856832, 20035724, 19951714, 20179766, 20179766, 20044989
- SLC7A1: PMID 24534436, 22010240, 22042655, 24468216, 23872475, 21143019
- SNORD50A: PMID 20372878, 20401606, 20435099, 20445500, 23425081, 20232055
- SNRPB: PMID 22629617, 24388927, 20555197, 23073104, 24397862, 20942332
- SULT2A1: PMID 20628803, 22124907, 21884384, 21314446, 22150578, 20227436
- TACR2: PMID 21334600, 21917801, 24167417, 21345343, 21345343, 20664581
- TFRC: PMID 22456706, 20430751, 23015757, 24555497, 22357485, 24668722
- THBS1: PMID 24191535, 22750780, 21516996, 24948814, 22356160
- TNF: PMID 24631195, 24631195, 20187946, 24394623, 24925391, 24371547
- TPM3: PMID 21052112, 21126830, 21794097, 25021018, 23643884, 24269640
- TRAPPC9: PMID 19913343, 24915114, 22606062, 23871593, 22781436, 22244194
- TSPAN1: PMID 21382071, 22875936, 21331959, 19728366, 24074250, 22686317
- UPK3B: PMID 20506262, 20685978, 23871543, 20832057, 22820052
- VEGFA: PMID 22833169, 22824831, 24394547, 20008399, 21809139
- VIP: PMID 21234758, 23490108, 22870682, 23676982, 23427599, 21793391
- WASF2: PMID 24817047, 20034574, 23186650, 23314220, 22554872, 21571220
- ZNF234: PMID 24062696, 24852757, 24852757, 21148086, 21334415
